MHC class I alpha chain, alpha1 alpha2 domains
Homo sapiens, Enrichr library InterPro Domains 2019

Set type: genes whose proteins contain a domain or belong to a family
Resource: https://www.ebi.ac.uk/interpro/

Genes (10):
- AZGP1 (alpha-2-glycoprotein 1, zinc-binding)
- HFE (homeostatic iron regulator)
- HLA-A (major histocompatibility complex, class I, A)
- HLA-B (major histocompatibility complex, class I, B)
- HLA-C (major histocompatibility complex, class I, C)
- HLA-E (major histocompatibility complex, class I, E)
- HLA-F (major histocompatibility complex, class I, F)
- HLA-G (major histocompatibility complex, class I, G)
- HLA-H (major histocompatibility complex, class I, H (pseudogene))
- MR1 (major histocompatibility complex, class I-related)
